Organism: Homo sapiens
Source: ChEA3 tissue library, circulatory
Content: genes co-expressed with the factor in samples of this tissue

Co-expressed genes (300):
ANXA10, GFPT2, TFPI2, AC010091.1, SERTM2, CXCL1, CD200, ASB1, ADGRF4, MACROH2A2, SSX2IP, WNK4, SOAT2, BDKRB1, AFP, TPBG, ADORA2B, CYP2S1, DRP2, LIF, GLYATL1P2, ITM2C, RTL3, GATA4, IGFBP6,
SNX24, CLEC11A, OTOS, RP11-29H23.5, ALDH1A3, RP11-8H2.1, PAPPA, TNFRSF8, BAIAP2L2, GYS1, SH3BP1, ST3GAL1, SH3KBP1, TUSC3, PTPRJ, CCDC89, POPDC3, HOXC4, ZFHX4, GRIN2D, FAM163A, NMNAT2, CBR1, RTL9, CSF3,
ZNF444P1, SEC14L2, FOXD1, SPATA9, DRAP1, LDHA, AKT2, DEPDC7, CXCL6, ACTBL2, PGRMC1, ZNF239, HGD, GPRC5B, GLI2, IL37, HDDC2, PMM1, CACNG7, SIPA1L1, PLEKHN1, SLC66A1LP, RP11-404P21.8, PDC, RAB31,
B4GALT4, CYB5R2, TRGV7, EN1, MAGEE1, C6orf58, MRPL9P1, PID1, RIN1, FERMT1, GLYATL1, HFE, GPR150, C1QTNF1, CHRNA9, C12orf75, SOWAHC, ADORA2BP1, CTSLP1, SPRED2, MBOAT2, UAP1, MEAK7, SH2D4A, SYDE1,
BAG2, SUPT20HL1, TAFA3, RRAS2, ZP1, VAX2, TXNDC2, ZC3H12A, TMEM200B, IL33, CDCP1, FGF2, RP11-564P9.1, ERLEC1P1, ASPH, NIT2, FAM163B, METAP1, HCG4, SDC4, STBD1, CYP11A1, CREB3L1, PLEK2, TFAP2A,
EGFR, THY1, RP11-403I13.10, RHOBTB3, AL590763.16, CLDN12, CCL2, MYADM, ATP13A3, ARNT2, CLMP, SMOX, MRPL3, LOXL1, TGFBI, C22orf46P, CALU, CH17-472G23.1, SHOX2, DRD2, LIPI, ANXA7, CACNG8, TAGLN3, EMP3,
CMTM4, BRSK1, PIK3R2, WDR88, DNAI3, SRXN1, AC016577.1, HHIPL2, TTPAL, AC005307.3, ARSK, FAM78B, OSMR, TMEM198, ANXA11, RFTN1, RP11-340E6.1, PPDPF, TBX3, GUCY2F, KRABD1, TEAD3, GALNT12, NTF4, CYMP,
KRT79, EPS8L2, HDHD2, LGALS3BP, JKAMP, ARHGAP1, S100A11, PAQR9, TIMP1, MEIS3, ANXA5, P3H2, SPA17, UXS1, PTGIS, RIPK2, RAB3A, SACK1H, SLC35G1, DNAJC22, PPM1AP1, CDC42EP4, PAPSS2, CPSF4L, ASPHD1,
PEX19, CDH2, SLAMF9, TUBAL3, UST, ATXN10, ZHX3, HGF, AC073621.2, PKM, RP11-27I1.4, COPS7A, MILR1, PGK1, PPIF, ITGB1, OPN1SW, GLYATL2, RAB3B, ADAMTSL5, C11orf24, USB1, CORO2B, CNTNAP1, STK39,
COL1A2, MYH13, TRGV8, MFAP5, CTD-2616J11.11, AC012512.1, DBH, DIPK1A, CETN2, C3, CD44, KDELR3, RP11-301M17.1, MAPRE3, ZNF280A, RP11-43F13.1, PIP4P2, SLC6A15, FOXL2, TSKS, PTGES, CIMAP1C, SLC25A43, RPSAP41, LARP6,
NECAB2, BEND3P1, GPR156, ACO1, CAPRIN2, LRRC8E, TMEM171, ARHGEF34P, GCSH, PF4, UROS, B4GALT1, ENO2, RP11-611L7.2, NIPAL1, OXGR1, AADAC, IL1B, UBE2Z, ADAMTS2, MPP2, YAP1, MTND4LP22, CAP1, ATIC,
GIP, ATP2C1, FUT8, DMRT2, EARS2, APPL2, FOXA2, UMAD1, DERL1, BACE1, NDFIP2, SNX7, COL1A1, ROBO1, BCL2L2, VPS25, TRNP1, TM6SF2, AMMECR1, ISM2, NXNP1, AL034550.1, SDHDP6, TLCD1, IL1A

Transcription factor: WT1 (WT1 transcription factor)
